Cardiotrophin-1 (CTF1)
Therapeutic Target Database, clinical trial target

Gene: CTF1
Synonyms: CTF1; CT-1
Class: Cytokine: interleukin
Function: Induces cardiac myocyte hypertrophy in vitro. Binds to and activates the ILST/gp130 receptor.

Drugs by highest clinical status
Phase 1: Cardiotrophin-1 (stimulator)
